# T cell:Fetal Liver

Organism: Homo sapiens
Source: Enrichr library CellMarker Augmented 2021
Set type: marker genes of a cell type
Resource: http://biocc.hrbmu.edu.cn/CellMarker/

Genes (100):
- ACAP1 (ArfGAP with coiled-coil, ankyrin repeat and PH domains 1)
- AOAH (acyloxyacyl hydrolase)
- ARHGAP25 (Rho GTPase activating protein 25)
- ARHGAP30 (Rho GTPase activating protein 30)
- ARHGAP9 (Rho GTPase activating protein 9)
- BIN2 (bridging integrator 2)
- C11orf21 (chromosome 11 open reading frame 21)
- C16orf54 (chromosome 16 open reading frame 54)
- CD2 (CD2 molecule)
- CD244 (CD244 molecule)
- CD247 (CD247 molecule)
- CD300A (CD300a molecule)
- CD37 (CD37 molecule)
- CD3D (CD3 delta subunit of T-cell receptor complex)
- CD3E (CD3 epsilon subunit of T-cell receptor complex)
- CD40LG (CD40 ligand)
- CD48 (CD48 molecule)
- CD5 (CD5 molecule)
- CD52 (CD52 molecule)
- CD53 (CD53 molecule)
- CD6 (CD6 molecule)
- CD7 (CD7 molecule)
- CD96 (CD96 molecule)
- CORO1A (coronin 1A)
- CST7 (cystatin F)
- CTSW (cathepsin W)
- CXCR3 (C-X-C motif chemokine receptor 3)
- CYTH4 (cytohesin 4)
- CYTIP (cytohesin 1 interacting protein)
- DOK2 (docking protein 2)
- DPEP2 (dipeptidase 2)
- EVI2B (ecotropic viral integration site 2B)
- GBP5 (guanylate binding protein 5)
- GIMAP1 (GTPase, IMAP family member 1)
- GIMAP5 (GTPase, IMAP family member 5)
- GIMAP7 (GTPase, IMAP family member 7)
- GMFG (glia maturation factor gamma)
- GNLY (granulysin)
- GPR174 (G protein-coupled receptor 174)
- GPR65 (G protein-coupled receptor 65)
- GRAP2 (GRB2 related adaptor protein 2)
- GZMA (granzyme A)
- GZMB (granzyme B)
- GZMH (granzyme H)
- GZMK (granzyme K)
- HCLS1 (hematopoietic cell-specific Lyn substrate 1)
- HCST (hematopoietic cell signal transducer)
- ICOS (inducible T cell costimulator)
- IKZF1 (IKAROS family zinc finger 1)
- IL10RA (interleukin 10 receptor subunit alpha)
- IL16 (interleukin 16)
- IL18RAP (interleukin 18 receptor accessory protein)
- IL2RG (interleukin 2 receptor subunit gamma)
- ITGAL (integrin subunit alpha L)
- ITGB2 (integrin subunit beta 2)
- ITK (IL2 inducible T cell kinase)
- JAML (junction adhesion molecule like)
- KLRB1 (killer cell lectin like receptor B1)
- LAPTM5 (lysosomal protein transmembrane 5)
- LCP2 (lymphocyte cytosolic protein 2)
- LSP1 (lymphocyte specific protein 1)
- LTB (lymphotoxin beta)
- MYO1F (myosin IF)
- MYO1G (myosin IG)
- NCKAP1L (NCK associated protein 1 like)
- NKG7 (natural killer cell granule protein 7)
- P2RY10 (P2Y receptor family member 10)
- P2RY8 (P2Y receptor family member 8)
- PARVG (parvin gamma)
- PIK3R5 (phosphoinositide-3-kinase regulatory subunit 5)
- PRF1 (perforin 1)
- PSTPIP1 (proline-serine-threonine phosphatase interacting protein 1)
- PTPRC (protein tyrosine phosphatase receptor type C)
- PTPRCAP (protein tyrosine phosphatase receptor type C associated protein)
- PYHIN1 (pyrin and HIN domain family member 1)
- RASAL3 (RAS protein activator like 3)
- S1PR4 (sphingosine-1-phosphate receptor 4)
- SAMSN1 (SAM domain, SH3 domain and nuclear localization signals 1)
- SASH3 (SAM and SH3 domain containing 3)
- SELL (selectin L)
- SELPLG (selectin P ligand)
- SH2D1A (SH2 domain containing 1A)
- SIRPG (signal regulatory protein gamma)
- SIT1 (signaling threshold regulating transmembrane adaptor 1)
- SLA (Src like adaptor)
- SLAMF1 (signaling lymphocytic activation molecule family member 1)
- SLAMF6 (SLAM family member 6)
- SNX20 (sorting nexin 20)
- TAGAP (T cell activation RhoGTPase activating protein)
- TBC1D10C (TBC1 domain family member 10C)
- TBX21 (T-box transcription factor 21)
- TMC8 (transmembrane channel like 8)
- TNFSF8 (TNF superfamily member 8)
- TRAC (T cell receptor alpha constant)
- TRAF3IP3 (TRAF3 interacting protein 3)
- TRAT1 (T cell receptor associated transmembrane adaptor 1)
- TRBC1 (T cell receptor beta constant 1)
- UBASH3A (ubiquitin associated and SH3 domain containing A)
- WAS (WASP actin nucleation promoting factor)
- ZAP70 (zeta chain of T cell receptor associated protein kinase 70)
